Organism: Homo sapiens
Source: ChEA3, ARCHS4 co-expression library
Content: the 300 genes whose expression follows the factor's most closely across public RNA-seq samples

Co-expressed genes (300):
RS1 ANTXR2 ZRSR2 MAPK8IP3 KCNAB2 NCS1 PPP1R9B ARHGAP33 ATXN7L3 PIP5K1C DLG4 DGKZ ZBTB18 SYN1 ABR CALM3 SLC17A7 RBFOX1 DNM1 BRSK1 CAMKK2 MPPED1 IQSEC1 CAMK2A MAP1A
ARHGEF2 PLEKHM2 MEF2D B3GAT1 ATP1A3 PACSIN1 STMN3 CLSTN1 TSPOAP1 CIC TPPP CBX7 SNCB AK5 CNTNAP1 FAIM2 KIF5A PNMA8B RAB6B CLIP3 SLC12A5 CAMKK1 KCNJ9 PPP3R1 RIMS3
GDI1 TMEM151B SNPH GRIN1 PRKAR1B VAMP2 NRXN2 PHYHIP SYNGR1 PHF24 MAP7D1 GRK2 CLIP2 GNB1 TLE5 SLC6A17 TNK2 GABBR1 IQSEC3 SYNGAP1 KCNJ4 ZMIZ2 LYNX1 PI4KA ADD1
FBRS DIRAS1 STX1B PPP1R18 CHD3 EHD1 GAS7 SIRPA KIAA0513 UNC5A MAPK8IP2 NYAP1 PPP1R12C ADGRB2 SULT4A1 FAM163B BSN NFIB AGAP2 DENND5A FBXO41 LMTK1 SYP SV2A CPLX1
SBF1 MAPK8IP1 CORO2B TRAF1 OLFM1 PPP2R2C FAM131B CEND1 KCNQ2 SNAP91 NPTXR SEPTIN3 CADM3 RUNDC3A RNF19B NGEF CLSTN3 IDS KIF3C FAM168A SNAP25 NRGN SCAMP5 HIVEP2 RAB3A
PSD MGAT5B HPCAL4 RNF112 CAMTA2 KIAA1549L PIANP GNAO1 GIT1 SYN2 NDRG4 JPH4 ACAP3 FMNL1 KIF1A SPTAN1 MYO9B NCOR2 CPLX2 CA11 PPP6R1 REXO1 SOCS3 CDK5R1 EVI5L
DNAJB2 BTBD2 MAP3K10 ELFN2 STXBP1 NCDN YWHAG IQSEC2 SV2B ACOD1 KNDC1 LCP2 ASPNAT ARHGEF25 ARL8A RPH3A CLVS2 FAM219A RAB35 SH3BP5L LGI3 MTURN CACNG3 LRRC4B RTN4
GNAI2 ZMIZ1 KCNA2 ATP2B3 GABRD NECAB1 DDN ZNF865 SMIM10L2B KBTBD11 MAPT PDZD4 PANX2 NAPB SLCO4A1 TNIP1 KIF21B MPRIP CAMK2N1 SF1 LMTK3 PTK2B SCAF1 CACNG7 FBXL16
VIM ADAM11 NTNG2 MBOAT7 JPH3 SLC8A2 ADGRB1 TRIM9 THRA SEPTIN5 BRSK2 PITPNM1 DKK3 TTBK1 EPB41L3 KCNS1 MLLT6 ZDHHC8 DLGAP1 SHANK1 PFKFB3 MADD NFKB2 ATP13A2 MSN
BASP1 DCTN1 NPTX1 CHRM1 SHC3 MAPK11 PKD1 FOSL2 SUN2 CHMP4B ZC3H7B LENG8 RUSC2 DNAJC5 SBNO2 KDM6B SKI RAB44 PRKCB PALM CRTC1 KCNT1 PXN WDTC1 CTIF
CLASRP MAPRE3 CDK5R2 PTGS2 MLLT1 CARMIL2 NFIX KLC2 LRTM2 TOM1L2 DUSP8 KCNH3 DNAJC6 ABCA2 HAPLN4 TRIM8 KLF13 GSK3A KIFC2 CYRIA IL1B SGSM2 KCTD17 RALGDS NLRP1
ATN1 KLF16 FBRSL1 TMOD2 MAP4K4 TMEM59L STX1A GRIN2A CAMK2B PARVG WBP2 LILRB2 SPTBN4 HLX ZER1 HPCAL1 OGFR PTPRD GRINA GNA15 AP1M2 ZBTB4 TGFB1 ATP10A ARHGAP4

Transcription factor: PRDM8 (PR/SET domain 8)
